Set: Blood-platelet
Species: Homo sapiens
Database: Harmonizome dataset Tabula Sapiens Gene-Cell Associations
Description: platelet from blood associated with CL_0000233 (Tabula Sapiens)
Set type: cell type
Association: gene-cell type associations by differential expression of gene across cell types
Measurement: gene expression by RNA-seq

Genes (100):
- PF4 (platelet factor 4)
- ACRBP (acrosin binding protein)
- GP1BA (glycoprotein Ib platelet subunit alpha)
- CMTM5 (CKLF like MARVEL transmembrane domain containing 5)
- ITGA2B (integrin subunit alpha 2b)
- PPBP (pro-platelet basic protein)
- GP9 (glycoprotein IX platelet)
- GP6 (glycoprotein VI platelet)
- SPDYC (speedy/RINGO cell cycle regulator family member C)
- BEND2 (BEN domain containing 2)
- PTCRA (pre T cell antigen receptor alpha)
- NRGN (neurogranin)
- TREML1 (triggering receptor expressed on myeloid cells like 1)
- PF4V1 (platelet factor 4 variant 1)
- PRKAR2B (protein kinase cAMP-dependent type II regulatory subunit beta)
- LY6G6F (lymphocyte antigen 6 family member G6F)
- CLEC1B (C-type lectin domain family 1 member B)
- RGS18 (regulator of G protein signaling 18)
- OR2B6 (olfactory receptor family 2 subfamily B member 6)
- GRAP2 (GRB2 related adaptor protein 2)
- SAMD14 (sterile alpha motif domain containing 14)
- MFSD2B (MFSD2 lysolipid transporter B, sphingolipid)
- TNFSF4 (TNF superfamily member 4)
- MAP3K7CL (MAP3K7 C-terminal like)
- GFI1B (growth factor independent 1B transcriptional repressor)
- PTGS1 (prostaglandin-endoperoxide synthase 1)
- ITGB3 (integrin subunit beta 3)
- LANCL3 (LanC like family member 3)
- TRIM58 (tripartite motif containing 58)
- GP5 (glycoprotein V platelet)
- SCGB1C2 (secretoglobin family 1C member 2)
- NT5M (5',3'-nucleotidase, mitochondrial)
- TAL1 (TAL bHLH transcription factor 1, erythroid differentiation factor)
- TRAPPC3L (trafficking protein particle complex subunit 3L)
- DNM3 (dynamin 3)
- MMD (monocyte to macrophage differentiation associated)
- AQP10 (aquaporin 10)
- GMPR (guanosine monophosphate reductase)
- LGALS12 (galectin 12)
- CD226 (CD226 molecule)
- HEMGN (hemogen)
- RUFY1 (RUN and FYVE domain containing 1)
- FERMT3 (FERM domain containing kindlin 3)
- MTURN (maturin, neural progenitor differentiation regulator homolog)
- RAB27B (RAB27B, member RAS oncogene family)
- GAS2L1 (growth arrest specific 2 like 1)
- GCSAML (germinal center associated signaling and motility like)
- TMEM140 (transmembrane protein 140)
- SCYGR4 (small cysteine and glycine repeat containing 4)
- XK (X-linked Kx blood group antigen, Kell and VPS13A binding protein)
- TUBA8 (tubulin alpha 8)
- TBXA2R (thromboxane A2 receptor)
- PSTPIP2 (proline-serine-threonine phosphatase interacting protein 2)
- RGS10 (regulator of G protein signaling 10)
- GNAZ (G protein subunit alpha z)
- ALOX12 (arachidonate 12-lipoxygenase, 12S type)
- NT5C3A (5'-nucleotidase, cytosolic IIIA)
- CDKN2D (cyclin dependent kinase inhibitor 2D)
- ZNF778 (zinc finger protein 778)
- RAB37 (RAB37, member RAS oncogene family)
- PARVB (parvin beta)
- LY6G6F-LY6G6D (LY6G6F-LY6G6D readthrough)
- SMOX (spermine oxidase)
- LYL1 (LYL1 basic helix-loop-helix family member)
- TSPAN33 (tetraspanin 33)
- MLC1 (modulator of VRAC current 1)
- SNCA (synuclein alpha)
- CNST (consortin, connexin sorting protein)
- NFE2 (nuclear factor, erythroid 2)
- RGS6 (regulator of G protein signaling 6)
- PRKAR1B (protein kinase cAMP-dependent type I regulatory subunit beta)
- BMP6 (bone morphogenetic protein 6)
- GATA1 (GATA binding protein 1)
- SLA2 (Src like adaptor 2)
- TMEM91 (transmembrane protein 91)
- SEC14L5 (SEC14 like lipid binding 5)
- KIF2A (kinesin family member 2A)
- CLEC2L (C-type lectin domain family 2 member L)
- MPL (MPL proto-oncogene, thrombopoietin receptor)
- RAB32 (RAB32, member RAS oncogene family)
- LIMS1 (LIM zinc finger domain containing 1)
- GPX1 (glutathione peroxidase 1)
- ABCC4 (ATP binding cassette subfamily C member 4 (PEL blood group))
- TSPAN32 (tetraspanin 32)
- WFDC1 (WAP four-disulfide core domain 1)
- TPST2 (tyrosylprotein sulfotransferase 2)
- FRMD3 (FERM domain containing 3)
- TUBA4A (tubulin alpha 4a)
- ELOVL7 (ELOVL fatty acid elongase 7)
- MFAP3L (microfibril associated protein 3 like)
- MAX (MYC associated transcriptional regulator X)
- TLN1 (talin 1)
- HPSE (heparanase)
- E2F1 (E2F transcription factor 1)
- ACSBG1 (acyl-CoA synthetase bubblegum family member 1)
- GNG11 (G protein subunit gamma 11)
- P2RX1 (purinergic receptor P2X 1)
- INAFM2 (InaF motif containing 2)
- EHD3 (EH domain containing 3)
- MMRN1 (multimerin 1)
